Pathway: BIOCARTA_TCR_PATHWAY
Species: Rattus norvegicus
Database: MSigDB C2, Enrichment Map gene sets
Note: members projected from human orthologs

Genes (39):
Cd247, Cd3d, Cd3e, Cd3g, Elk1, Fos, Fyn, Grb2, Hras, Jun, Lat, Lck, Map2k1, Map2k4, Map3k1, Mapk3, Mapk8, Nfatc2, Nfatc3, Nfatc4, Nfkb1, Nfkbia, Pik3cg, Pik3r1, Plcg1,
Ppp3ca, Ppp3cb, Ppp3cc, Prkca, Prkcb, Ptpn7, Rac1, Raf1, Rasa1, Rela, Shc1, Sos1, Vav1, Zap70
